agammaglobulinemia 6, autosomal recessive
Homo sapiens, GenCC gene-disease validity submissions

Identifier: MONDO:0012987

Genes (1):
- CD79B (CD79b molecule): moderate (autosomal recessive, Ambry Genetics); definitive (autosomal recessive, ClinGen) PMID:8602530 PMID:9354476; strong (autosomal recessive, Labcorp Genetics (formerly Invitae)) PMID:17675462 PMID:17709424
